Organism: Mus musculus
Source: miEAA, MNDR mature

microRNAs (206):
mmu-let-7a-2-3p, mmu-let-7a-5p, mmu-let-7b-5p, mmu-let-7c-5p, mmu-let-7d-5p, mmu-let-7e-5p, mmu-let-7f-1-3p, mmu-let-7f-5p, mmu-let-7g-5p, mmu-let-7i-5p, mmu-miR-100-5p, mmu-miR-103-3p, mmu-miR-106a-5p, mmu-miR-106b-3p, mmu-miR-106b-5p, mmu-miR-107-3p, mmu-miR-1192, mmu-miR-122-5p, mmu-miR-124-3p, mmu-miR-1249-3p, mmu-miR-125a-5p, mmu-miR-125b-5p, mmu-miR-127-3p, mmu-miR-127-5p, mmu-miR-128-3p,
mmu-miR-129-1-3p, mmu-miR-129-2-3p, mmu-miR-129-5p, mmu-miR-1298-5p, mmu-miR-130a-3p, mmu-miR-130b-3p, mmu-miR-132-3p, mmu-miR-132-5p, mmu-miR-133a-3p, mmu-miR-133b-3p, mmu-miR-135b-5p, mmu-miR-137-3p, mmu-miR-138-1-3p, mmu-miR-138-5p, mmu-miR-139-3p, mmu-miR-140-3p, mmu-miR-140-5p, mmu-miR-141-3p, mmu-miR-142a-5p, mmu-miR-144-3p, mmu-miR-145a-3p, mmu-miR-148a-3p, mmu-miR-148b-3p, mmu-miR-149-5p, mmu-miR-150-5p,
mmu-miR-154-5p, mmu-miR-16-5p, mmu-miR-181a-5p, mmu-miR-181c-5p, mmu-miR-181d-5p, mmu-miR-1839-3p, mmu-miR-1839-5p, mmu-miR-184-3p, mmu-miR-185-5p, mmu-miR-1894-5p, mmu-miR-1895, mmu-miR-1900, mmu-miR-191-5p, mmu-miR-192-5p, mmu-miR-1929-5p, mmu-miR-193a-3p, mmu-miR-194-5p, mmu-miR-1961, mmu-miR-1983, mmu-miR-1a-3p, mmu-miR-200a-3p, mmu-miR-200b-3p, mmu-miR-200c-3p, mmu-miR-204-5p, mmu-miR-207,
mmu-miR-210-3p, mmu-miR-211-5p, mmu-miR-212-3p, mmu-miR-218-2-3p, mmu-miR-218-5p, mmu-miR-219a-5p, mmu-miR-21a-3p, mmu-miR-22-5p, mmu-miR-221-3p, mmu-miR-221-5p, mmu-miR-222-3p, mmu-miR-23a-3p, mmu-miR-23b-3p, mmu-miR-24-2-5p, mmu-miR-24-3p, mmu-miR-26a-5p, mmu-miR-26b-5p, mmu-miR-27b-3p, mmu-miR-28a-5p, mmu-miR-299a-3p, mmu-miR-299a-5p, mmu-miR-299b-5p, mmu-miR-29a-3p, mmu-miR-29c-3p, mmu-miR-300-5p,
mmu-miR-301a-3p, mmu-miR-302a-3p, mmu-miR-30a-3p, mmu-miR-30a-5p, mmu-miR-30b-5p, mmu-miR-30c-5p, mmu-miR-30d-5p, mmu-miR-30e-3p, mmu-miR-31-5p, mmu-miR-32-5p, mmu-miR-323-3p, mmu-miR-326-3p, mmu-miR-328-3p, mmu-miR-33-5p, mmu-miR-330-3p, mmu-miR-331-3p, mmu-miR-335-3p, mmu-miR-335-5p, mmu-miR-337-3p, mmu-miR-337-5p, mmu-miR-338-3p, mmu-miR-338-5p, mmu-miR-341-3p, mmu-miR-345-5p, mmu-miR-34a-5p,
mmu-miR-34b-3p, mmu-miR-34b-5p, mmu-miR-34c-3p, mmu-miR-34c-5p, mmu-miR-350-3p, mmu-miR-361-5p, mmu-miR-369-3p, mmu-miR-369-5p, mmu-miR-374b-5p, mmu-miR-374c-5p, mmu-miR-375-3p, mmu-miR-376a-3p, mmu-miR-376b-3p, mmu-miR-376c-3p, mmu-miR-377-3p, mmu-miR-378a-3p, mmu-miR-378b, mmu-miR-380-3p, mmu-miR-381-3p, mmu-miR-382-5p, mmu-miR-384-5p, mmu-miR-409-5p, mmu-miR-411-5p, mmu-miR-425-5p, mmu-miR-429-3p,
mmu-miR-431-3p, mmu-miR-431-5p, mmu-miR-433-3p, mmu-miR-434-5p, mmu-miR-448-3p, mmu-miR-455-3p, mmu-miR-466d-3p, mmu-miR-466f-3p, mmu-miR-466g, mmu-miR-466i-3p, mmu-miR-467a-3p, mmu-miR-467b-5p, mmu-miR-467e-3p, mmu-miR-467g, mmu-miR-484, mmu-miR-485-3p, mmu-miR-487b-3p, mmu-miR-488-3p, mmu-miR-491-3p, mmu-miR-491-5p, mmu-miR-494-3p, mmu-miR-496a-3p, mmu-miR-497a-5p, mmu-miR-503-3p, mmu-miR-511-5p,
mmu-miR-532-5p, mmu-miR-541-5p, mmu-miR-543-3p, mmu-miR-544-3p, mmu-miR-551b-3p, mmu-miR-574-3p, mmu-miR-582-5p, mmu-miR-590-3p, mmu-miR-652-3p, mmu-miR-667-3p, mmu-miR-668-3p, mmu-miR-669h-3p, mmu-miR-675-3p, mmu-miR-675-5p, mmu-miR-690, mmu-miR-691, mmu-miR-693-5p, mmu-miR-705, mmu-miR-706, mmu-miR-709, mmu-miR-744-5p, mmu-miR-760-5p, mmu-miR-767, mmu-miR-7a-5p, mmu-miR-872-3p,
mmu-miR-877-3p, mmu-miR-883b-5p, mmu-miR-9-3p, mmu-miR-9-5p, mmu-miR-98-5p, mmu-miR-99a-5p

microRNA set: Seizures
